Pfeiffer syndrome
Homo sapiens, Enrichr library Rare Diseases GeneRIF Gene Lists

Set type: genes associated with a disease
Resource: https://www.ncbi.nlm.nih.gov/gene/about-generif

Genes (77):
ABCC9 ACE ADIPOQ ADRA1A ALPL ANGPTL8 APBB1 APP AR BCL6 BGLAP BLM BMP3 CACNA1C CACNA2D1 CACNB2 CBL CCL5 CCN2 CDK6 CLPS COL1A1 COL3A1 COL5A1 COL5A2
COL8A2 CXCL12 CYP26B1 EGFR ERBB2 FABP2 FGF10 FGF2 FGF9 FGFR1 FGFR2 FGFR3 FOSL1 GCK GFI1 GHRL GLI3 HSD11B1 IDE IGFBP2 IL10 IL10RA IL13 IL4 IL4R
ITGA5 KCNH2 KCNQ1 MBL2 MEGF8 MTTP POLR1F PRKCB PRKG2 PTK2B PYY RAB23 RASGEF1B RECQL4 RUNX2 SCN10A SCN1B SCN5A SLCO5A1 SP7 SULF1 TCF12 TREX1 TWIST1 WIF1
XRCC1 ZNF469
